Organism: Mus musculus
Source: Mouse Genome Informatics, Mammalian Phenotype annotations of single-gene genotypes

Genes whose perturbation gives this phenotype (27):
- Bcl11b (B cell leukemia/lymphoma 11B): Bcl11b<tm1Jpk>/Bcl11b<tm1Jpk> PMID:12717433
- Birc6 (baculoviral IAP repeat-containing 6): Birc6<tm1Nai>/Birc6<tm1Nai> PMID:15300255
- Braf (B-Raf proto-oncogene, serine/threonine kinase): Braf<tm1Bbd>/Braf<+> PMID:21383153
- Cops6 (COP9 signalosome subunit 6): Cops6<Gt(RRI087)Byg>/Cops6<+> PMID:21317535
- Dnmt3b (DNA methyltransferase 3B): Dnmt3b<tm7Enl>/Dnmt3b<tm7Enl> PMID:16501171; Dnmt3b<tm6Enl>/Dnmt3b<tm7Enl> PMID:16501171; Dnmt3b<tm6Enl>/Dnmt3b<tm6Enl> PMID:16501171; 2 more
- Faim (Fas apoptotic inhibitory molecule): Faim<tm1Kplm>/Faim<tm1Kplm> PMID:19300454
- Il15ra (interleukin 15 receptor, alpha chain): Il15ra<tm1.1Nsl>/Il15ra<tm1.1Nsl> PMID:11777964
- Ing1 (inhibitor of growth family, member 1): Ing1<Gt(OST206270)Lex>/Ing1<Gt(OST206270)Lex> PMID:17332334
- Lrrc8a (leucine rich repeat containing 8A VRAC subunit A): Lrrc8a<tm1.1Geha>/Lrrc8a<tm1.1Geha> PMID:24752297
- Nhej1 (non-homologous end joining factor 1): Nhej1<tm1.1Ics>/Nhej1<tm1.1Ics> PMID:23207905
- Pnp (purine-nucleoside phosphorylase): Pnp<tm1Cmr>/Pnp<tm1Cmr> PMID:10859343
- Pole3 (polymerase (DNA directed), epsilon 3 (p17 subunit)): Pole3<em3Tbo>/Pole3<em3Tbo> PMID:32553171; Pole3<em4Tbo>/Pole3<em4Tbo> PMID:32553171
- Rap1gds1 (RAP1, GTP-GDP dissociation stimulator 1): Rap1gds1<tm1Ytk>/Rap1gds1<tm1Ytk> PMID:10793158
- Ripk1 (receptor (TNFRSF)-interacting serine-threonine kinase 1): Ripk1<tm1.1Vmd>/Ripk1<tm1.1Vmd> PMID:24557836
- Rnf8 (ring finger protein 8): Rnf8<Gt(RRR260)Byg>/Rnf8<Gt(RRR260)Byg> PMID:20385750; Rnf8<Gt(AS0574)Wtsi>/Rnf8<Gt(AS0574)Wtsi> PMID:20385750
- Rorc (RAR-related orphan receptor gamma): Rorc<tm2Litt>/Rorc<tm2Litt> PMID:14691482; Rorc<tm1Litt>/Rorc<tm1Litt> PMID:28846085
- Rps27l (ribosomal protein S27-like): Rps27l<Gt(IST11658B7)Tigm>/Rps27l<Gt(IST11658B7)Tigm> PMID:25144937
- Runx1 (runt related transcription factor 1): Runx1<tm1Yg>/Runx1<tm1Yg> PMID:17626615
- St14 (suppression of tumorigenicity 14 (colon carcinoma)): St14<tm1Bug>/St14<tm1Bug> PMID:12032844
- Stat3 (signal transducer and activator of transcription 3): Stat3<tm1Dnl>/Stat3<tm1Dlv> PMID:14673173
- Stub1 (STIP1 homology and U-Box containing protein 1): Stub1<tm1Cpat>/Stub1<tm1Cpat> PMID:14532117
- Tle4 (transducin-like enhancer of split 4): Tle4<tm1.2Dasw>/Tle4<tm1.2Dasw> PMID:25153823
- Traf2 (TNF receptor-associated factor 2): Traf2<tm1Mak>/Traf2<tm1Mak> PMID:9390694
- Trp53 (transformation related protein 53): Trp53<tm3.1Holl>/Trp53<tm3.1Holl> PMID:17172844; Trp53<tm1.1Tldo>/Trp53<tm1.1Tldo> PMID:23770245
- Trp73 (transformation related protein 73): Trp73<tm2Mak>/Trp73<tm2Mak> PMID:20194434
- Twsg1 (twisted gastrulation BMP signaling modulator 1): Twsg1<tm1Nosa>/Twsg1<tm1Nosa> PMID:12665593
- Usp4 (ubiquitin specific peptidase 4): Usp4<tm1Xilu>/Usp4<tm1Xilu> PMID:21522127

Phenotype: increased thymocyte apoptosis
increase in the number of immature T cells located in the thymus that are undergoing programmed cell death
Identifier: MP:0009541
Parent terms: is a increased T cell apoptosis; is a abnormal thymocyte apoptosis
